ZNF800 (zinc finger protein 800)
Homo sapiens, ChEA3 tissue library, hematopoietic

Content: genes co-expressed with the factor in samples of this tissue

Co-expressed genes (300):
HNRNPA1P37, RP11-548K12.5, RP11-515C16.7, MPC1L, DEFB123, RP11-379J13.1, RP11-268P4.2, AC000111.4, RNF138P1, FRG2FP, RP4-736I12.1, AC073135.3, RNF138, FUNDC1, TLL1, TUBA5P, TEX47, MTCL3, HMGB3P4, SEBOX, COX6CP6, OR10D5P, RP11-1081L13.3, ST13P14, CDYL2,
ECPAS, AC079355.1, NAA10, CCS, PRDM4, GAPDHP24, OR11H13P, SHQ1, ATOH7, RHOT1P3, FRG2LP, YBX1P6, OR10AG1, SP100, TAF5, HMGB1P18, H2ACP1, IL20RB, SNRPBP1, NLRP2B, RPSAP40, TEX11, MRPS31P5, HMGB1P12, MGLL,
MIGA1, VDAC1, FRG2DP, KNOP1P4, CARS2, PDSS1P1, RP11-468N14.1, ABTB3, AC104651.3, KNOP1, RPS4XP10, CLEC4C, WDR27, TIAM2, FNDC3A, CCDC162P, GP5, DOP1B, ANKRD18A, DSTYK, PIP5K1A, MUC20, OFD1P6Y, ABRAXAS1, ZBTB10,
UMOD, ZCCHC9, RP11-204E4.4, VPS54, PNPT1P1, ATP5MFP3, ERH, RP11-548K12.3, RP11-536C10.1, SERP1, CLEC12A, SLX9P1, CHEK2, EXOSC1, SH2D4A, POM121C, GDF5-AS1, DBNDD1, PIK3R3, RP11-366M4.15, KMT5C, MRPS21P3, TMEM178B, LIN7A, SRFBP1,
CTD-2282P23.1, RP11-192N10.2, PML, CPO, UPB1, MMP13, MNT, MS4A4E, PCBP2P1, AMDHD1, TDG, TRAPPC12, ZNF496, REV1, ZBTB16, ATP5MGL, EVPL, SNAP23, IFNA13, CNNM2, CH507-9B2.5, RPL37P25, CCNL1, ZBTB7A, KRIT1,
PCYT1A, PPHLN1, PDILT, RP11-261C10.7, CENPB, PEX13, SPPL2A, RP11-225N10.3, HSPA13, RP11-631M21.7, RP11-173E2.1, VAMP8, IFNA1, PPP2R3C, PRR9, PCDHGA5, VCX3B, RP11-392E22.9, MTURN, RP11-129H15.1, PAWR, RAD50, CDK11B, RP11-192H23.4, H1-10,
RNF114, ZNF879, EMILIN2, TBC1D2B, TMEM39A, INSC, GCFC2, LRP12, MCEE, ANKRD20A11P, CADM4, GEMIN2, SNX19, SERTAD2, KLF13, TRIM27, PPFIA1, OTUD4, ARMC3, ITPRID2, RNASE3, RP11-788A1.1, RPS20P22, ELF2, RELT,
SFPQ, TARDBP, CSRNP1, DYRK1A, SAFB2, ATP5F1EP2, PRSS40A, PTCD1, FBRS, GUCY2D, COX6CP15, AC007326.1, TUT4, OR5D2P, RP11-589C21.2, RP11-119F7.6, RP11-321E2.11, CDC42EP3, TRAPPC2P4, KRTAP4-5, MUSK, RPS29P13, CYCSP41, GAPDHP37, PIGG,
RP11-701B6.1, AC005539.2, HCN1, HAPSTR1, SHROOM1, RGCC, RP3-497J21.1, FAR1, RP11-33A14.3, JUND, RSBN1L, RP11-686D22.2, AKAP8P1, OR10AE3P, ZYG11A, ZDHHC16, ACOT11, FAM182B, FABP12, PPTC7, TOR3A, TTC21B, FAM50A, TNKS2, DCC,
GRM1, CNOT2, ZNF687, MCL1, SUN3, CCDC85C, CXADRP1, CH17-125A10.1, NUFIP2, IGKV2-23, RPS6P22, FOSL2, ZC3H12A, MTND1P10, AC009945.4, ZIK1, UFD1, ZFP42, RP11-170N16.2, GNB5, ZNF655, RP11-164N20.2, CLDN15, NPM1P27, GMDS,
RPL10AP2, GNA13, MAP1LC3C, FAM227A, OR5J2, CTD-2228K2.2, LGALS12, FRYL, MTND4P20, RP11-163O19.10, PLEKHM2, PER1, LRG1, PIM3, MAPKAPK2, POLR3E, AC124914.3, LRRC49, LRRC23, ULK1, ZNF92, RP11-578F21.1, MRPS35P3, TGFBRAP1, RP11-310N16.1,
ING2, PLAC9, RNF19B, ATXN1L, PGM5P2, RP11-488L18.4, SNX15, PPP1R15A, PTGER4, ARL8A, SRMP1, PTPRQ, GSG1L2, TXNDC11, FMN1, GCHFR, RP11-100E13.3, NOD2, B4GALT1, SF1, AHR, NCCRP1, TADA2B, DBF4B, AC073869.2
